Organism: Drosophila melanogaster
Source: Gene Ontology annotations
Aspect: biological process
Further genes annotated only to more specific terms: 671
Evidence codes: IEA electronic annotation

Genes annotated directly: involved in, IEA (5):
- zip (zipper)
- Myo28B1 (Myosin 28B1)
- didum (dilute class unconventional myosin)
- ck (crinkled)
- Myo61F (Myosin 61F)

GO term: plasma membrane bounded cell projection organization
A process that is carried out at the cellular level which results in the assembly, arrangement of constituent parts, or disassembly of a plasma membrane bounded prolongation or process extending from a cell, e.g. a cilium or axon.
Identifier: GO:0120036
Parent terms: is a cell projection organization
Child terms with annotated genes: neuron projection development (435); microvillus organization (9); non-sensory hair organization (49); cilium organization (191); lamellipodium organization (11); neuron projection organization (8); plasma membrane bounded cell projection assembly (199)
